Organism: Gallus gallus
Source: Gene Ontology annotations
Aspect: biological process
Evidence codes: IEA electronic annotation

Genes annotated directly (1):
- SHMT1 (serine hydroxymethyltransferase 1): involved in, IEA

GO term: cellular response to tetrahydrofolate
Any process that results in a change in state or activity of a cell (in terms of movement, secretion, enzyme production, gene expression, etc.) as a result of a tetrahydrofolate stimulus.
Identifier: GO:1904482
Parent terms: is a cellular response to nitrogen compound; is a cellular response to oxygen-containing compound; is a response to tetrahydrofolate
